# GOBP_REGULATION_OF_UBIQUITIN_PROTEIN_TRANSFERASE_ACTIVITY

Organism: Mus musculus
Source: MSigDB 2026.2.Mm, GO biological process

regulation of ubiquitin-protein transferase activity

Members (21):
Rps2 Cdkn2a Epm2a Arrdc3 Bmi1 Pclo Ube2s Dnm1l Usp44 Mad2l2 Mad2l1 Dtx3l Mastl Fbxo5 Cdc20 Fem1b Arrdc4 Abl1 Fzr1 Cdc14b Bsn

Exact source: GO:0051438
